Gene group: Sodium leak channel complex (NALCN)
Species: Drosophila melanogaster
Database: FlyBase gene groups
Identifier: FBgg0001886
Parent terms: subgroup of Non-selective cation channel subunits (NSCC)

Members (4):
na, unc80, Mid1, unc79
